GO term: protein dimerization activity
Species: Caenorhabditis elegans
Database: Gene Ontology annotations
Description: The formation of a protein dimer, a macromolecular structure consists of two noncovalently associated identical or nonidentical subunits.
Identifier: GO:0046983
Parent terms: is a protein binding
Child terms with annotated genes: protein homodimerization activity (26); protein heterodimerization activity (105)
Aspect: molecular function
Evidence codes: IEA electronic annotation; ISS sequence or structural similarity

Genes annotated directly (1):
- gars-1 (Glycine--tRNA ligase): enables, ISS

Genes annotated directly: enables, IEA (61):
aha-1 ahr-1 anoh-1 B0545.4 C09E7.4 C10A4.1 C53D6.6 cky-1 cnd-1 efl-1 gon-14 hif-1 hip-1 hlh-1 hlh-10 hlh-11 hlh-12 hlh-13 hlh-14 hlh-15 hlh-16 hlh-17 hlh-19 hlh-2 hlh-25
hlh-26 hlh-27 hlh-28 hlh-29 hlh-3 hlh-30 hlh-31 hlh-32 hlh-33 hlh-34 hlh-4 hlh-6 hlh-8 hnd-1 K09A11.1 lin-22 lin-23 lin-32 mdl-1 mef-2 mig-39 mml-1 mxl-1 mxl-2 mxl-3
ngn-1 ref-1 rilp-1 rpac-19 rpac-40 rpb-11 rpb-3 sbp-1 unc-120 wah-1 ZK177.11

Further genes annotated to more specific terms (121):
nfyb-1, nfyc-1, C04H5.1, atf-2, madd-2, F20D6.9, his-48, cep-1, taf-12, his-27, his-5, his-25, his-31, his-42, gpdh-1, his-44, his-70, smu-1, his-8, his-66, his-74, his-11, sop-2, taf-3, his-67,
his-47, his-61, his-73, his-1, his-62, dct-1, taf-11.2, pole-4, his-72, htas-1, syg-2, his-40, allo-1, his-59, his-52, his-53, his-6, his-22, his-20, his-41, C34C12.8, his-29, his-45, his-12, pde-2,
golg-5, his-2, his-26, taf-11.1, htz-1, ssp-19, his-17, his-58, his-38, phb-2, his-43, his-16, taf-11.3, ces-2, taf-13, his-35, his-39, his-15, app-1, his-21, dro-1, his-50, his-4, his-13, his-14,
his-54, his-28, his-30, sod-1, his-56, his-68, his-10, his-9, his-57, his-3, Y54E2A.8, cpar-1, cps-6, taf-9, syd-2, his-49, his-65, drap-1, his-46, sos-1, his-51, gpdh-2, rde-4, his-71, sel-10,
hcp-3, his-55, his-18, his-69, his-32, his-64, ace-3, his-7, taf-8, his-60, his-37, his-34, Y48E1C.1, his-33, pole-3, his-63, his-19, ZC155.2, sahd-1, taf-6.1, nadk-2
